Disease: Potassium Deficiency
Species: Homo sapiens
Database: DisGeNET, all sources
UMLS: C0032827
Class: Disease or Syndrome

Score 0.1 to 0.3 (2):
- SLC4A1 (solute carrier family 4 member 1 (Diego blood group))
- SLC34A1 (solute carrier family 34 member 1)

Score below 0.1, mostly text-mined (12):
CBL, WNK1, AR, G6PC1, PAEP, SLC12A3, ERVW-1, TSLP, ZNF160, ERVK-20, ERVK-18, ERVK-32
